# AP-4 adaptor complex

Organism: Arabidopsis thaliana
Source: Gene Ontology annotations
Aspect: cellular component
Evidence codes: IBA biological aspect of ancestor; IEA electronic annotation; IPI physical interaction

An AP-type membrane coat adaptor complex that consists of beta4, epsilon, mu4 and sigma4 subunits and is found associated with membranes in the trans-Golgi network; it is not clear whether AP-4 forms clathrin coats in vivo.

Genes annotated directly (4):
- AT1G31730 (Adaptin family protein): part of, IPI with AT2G19790, AT4G24550, AT5G11490 PMID:26546666; IEA; IBA
- AT2G19790 (SNARE-like superfamily protein): part of, IPI with AT1G31730, AT4G24550, AT5G11490 PMID:26546666
- AT4G24550 (Clathrin adaptor complexes medium subunit family protein): part of, IPI with AT1G31730, AT2G19790, AT5G11490 PMID:26546666; IBA
- AT5G11490 (adaptin family protein): part of, IPI with AT1G31730, AT2G19790, AT4G24550 PMID:26546666

Identifier: GO:0030124
Parent terms: is a AP-type membrane coat adaptor complex
